Organism: Mus musculus
Source: Alliance of Genome Resources disease annotations
Evidence codes: IEA electronic annotation

Associated genes (1):
- Fgfr2 (fibroblast growth factor receptor 2): implicated via orthology, IEA based on FGFR2 (Hsa)

Disease: bent bone dysplasia syndrome 1
A bone remodeling disease characterized by poor mineralization of the calvarium, craniosynostosis, dysmorphic facial features, prenatal teeth, hypoplastic pubis and clavicles, osteopenia, and bent long bones that has material basis in heterozygous mutation in the FGFR2 gene on chromosome 10q26.
Identifier: DOID:0060992
Synonyms: BBDS1; FGFR2-related bent bone dysplasia; perinatal lethal bent bone dysplasia
Parent terms: is a autosomal dominant disease; is a Bent Bone Dysplasia Syndrome
